Organism: Homo sapiens
Source: ChEA3 tissue library, colon
Content: genes co-expressed with the factor in samples of this tissue

Co-expressed genes (300):
MTPAP, VIRMA, DIS3, MED17, ZNF639, QTRT2, ESCO2, CEP97, CPSF2, ZNF121, NAA25, PDE12, ZNF695, HBS1L, NKAPD1, CEP76, DDX52, ZCCHC8, SNIP1, APPBP2, MCM8, ZNF714, PAXIP1, RPGRIP1L, KIAA1958,
ZNF543, FANCM, SDE2, STK3, RBBP5, RUFY2, PHAX, SLC25A30, ACTR3B, DNTTIP2, CEP135, CEP78, NOL9, ZNF776, AFG2A, ZNG1B, ATAD5, FER, ZCCHC4, TEX10, ZNF286B, TRIM59, ZZZ3, CLPX, ZNF286A,
ZNG1A, EXOSC6, ZNF620, ZGRF1, GAPVD1, G2E3, GS1-124K5.2, GSTCD, USP33, ZNF766, DFFA, ZNF584, ORC2, RLIM, FAM204A, TYW5, FBXO22, CENPL, DHX57, GAS2L3, ICE2, SMU1, NRDE2, MPHOSPH9, TRMT5,
USP49, RBAK, ZNF443, FANCD2, STIL, RBL1, NKIRAS1, UBA6, THUMPD1, GVQW1, BRIP1, ZNF594, HSPA4L, PDP2, RAB21, ARIH1, AQR, NUDCD2, EDRF1, B3GALNT2, WDR5B, CCDC150, ZNF17, NUP35, PTCD3,
ZNF684, DZIP3, GNAI3, RBM28, STEEP1, NUP107, DDX10, PPM1D, ZNF674, ZC3H14, USP37, TTL, SKA1, CNOT7, PCNX4, ZNF669, DDX18, ZNF621, LRRC37A9P, SLC9A7, MOCS3, ZNF680, GRK4, POLH, DNAH10,
CCP110, OTUD3, ZSCAN29, KIF18A, ZNF16, KNL1, ZBTB41, THEM4, TUBGCP4, HACD3, FAM161A, DDHD2, ALDH7A1, LRRC58, DDX19A, SGO2, PAFAH1B2, RSRC1, XPNPEP3, ZBTB35, SBF2, TOR1AIP2, MATR3, PTCD2, THOC5,
RPL7L1, PLD6, FNIP1, GTPBP10, NAA15, POLN, WDR3, TYRO3, FLVCR1, PRXL2C, GPALPP1, KICS2, ZNF283, FUT1, ZNF544, ICA1L, CEP44, FAM149B1, ZNF431, GTF3C3, KNOP1, LCORL, CHML, ZNF280C, TTF2,
POFUT3, WDR89, UTP15, ZNF557, CHRNA7, KIAA1549, KIF14, SHQ1, DDX6, CHAF1B, ZNF430, COA7, RO60, MMS22L, VCPIP1, ERCC4, ZNF490, INTS6, FEM1A, SBNO1, AUNIP, AHCTF1, STXBP4, ZNF619, MGA,
SCAI, THAP5, GATC, TRIM24, SCLT1, BCO2, SLC60A2, BRCA2, METTL8, GPR157, DHX8, ZNF587B, LMBR1, POTEI, PIAS2, CSPP1, RPP14, TMEM68, FIRRM, KCTD6, ZNF157, OTUD7B, CCDC127, ZNF765, KCTD18,
LRP2BP, CCT6A2P, ZNF451, EXOSC2, DPY19L1P1, TRPM7, CLASP2, NEU3, PUS7L, TRUB2, SEH1L, ZNF780B, MORN4, PDZD9, INTS7, INTS2, MATCAP2, PPIP5K2, CFAP263, ALS2, CEP128, DNAJC2, ATR, METTL16, FKBP14,
AASDH, LYRM7, FBXW10, FZD3, IREB2, TERF1, DBT, ZBED6, ZMYM1, UTP20, ZNG1E, ZNF623, MLANA, TBC1D32, B3GNT4, EXOC8, NDUFAF5, PHAF1, KIF20B, HAUS6, DNAJC28, RPS6KB1, ANAPC1, SUPV3L1, ZNF555,
CHEK1, KRABD5, RP11-646I6.3, PARPBP, TNPO1, PAPOLG, CFAP418, BDP1, XRCC2, MEGF11, CHD1, GMPS, NLN, AGO3, DHODH, LRRC8E, DLEU1, NCBP1, CCSAP, UBXN7, FBXO45, ZNF788P, MIS18BP1, RPAIN, RAB3GAP2

Transcription factor: ZNF616 (zinc finger protein 616)
